# Congenital Thrombocytopenia

Organism: Homo sapiens
Source: Harmonizome dataset DisGeNET Gene-Disease Associations
Set type: disease
Association: gene-disease associations curated from genetic association studies
Measurement: genetic association by data aggregation from genome-wide association and other genetic association studies

Thrombocytopenia with congenital onset. (Human Phenotype Ontology, HP_0001905)

Genes (18):
ANKRD26, CCR7, ETV6, GATA1, GNE, HOXA11, ITGA2B, ITGB3, KIF15, MASTL, MECOM, MPL, MYH9, NBEAL2, PTPN11, SON, THPO, WAS

Link: https://www.disgenet.org/browser/0/1/0/C0272278
